Gene list: PMC5189935-pmed.1002201.s013.xlsx-HR HER2- Deletion-5Q11 2 ERBB2
Species: Homo sapiens
Database: Enrichr library Rummagene kinases
Study: PMC5189935
Set type: gene sets mined from supplementary tables of open-access papers
Resource: https://rummagene.com/

Genes (674):
CLTB, IL17B, UTP15, PTCD2, PSD2, HINT1, SH3PXD2B, IRGM, DCTN4, PPP2CA, ST8SIA4, SHROOM1, PCDHA5, SREK1IP1, SH3TC2, KIF4B, TCF7, FAF2, FGF18, SFXN1, PDE4D, TBC1D9B, PCDHAC1, SMN2, TAF7,
HIGD2A, SERF1B, PCDHGC3, CSF1R, PKD2L2, CSNK1G3, TCOF1, ZBED3, JAKMIP2, MSH3, DIMT1, SPINK14, HSD17B4, BHMT2, SRP19, PPP1R2P1, DDX46, UNC5A, F2R, MFAP3, GRM6, CDKL3, GFM2, DDX41, ADAMTS2,
GEMIN5, CAMLG, HAND1, B4GALT7, FAM53C, TAF9, ZNF346, DEPDC1B, SPDL1, FOXI1, GABRG2, CDHR2, GPX3, FAM151B, IL9, PPP2R2B, NUDT12, FNIP1, RFESD, SIMC1, FBLL1, SPINK6, EFCAB9, MRPL22, PAIP2,
ERBIN, DRD1, CYFIP2, CYSTM1, ARSI, STING1, HNRNPAB, GPBP1, WDR36, GZMK, CENPH, PRR7, GZMA, IL31RA, RANBP17, CD14, EIF4EBP3, PURA, ADAM19, PRRC1, HAVCR1, TRIM23, FOXD1, KIF4A, PCYOX1L,
RUFY1, PPIP5K2, NSD1, TMED9, PTTG3P, DBN1, MAML1, DMXL1, SCAMP1, HRH2, PDLIM4, CCNO, IL4, MAP1B, SERINC5, FAM114A2, IPO11, PCDHGA10, SMN1, ARSK, NPM1, SLC26A2, HCN1, YTHDC2, RAD17,
CAMK2A, FBXO38, POLR3G, PCDHA9, PDGFRB, GNPDA1, DOCK2, C1QTNF2, TENT2, LCP2, GARIN3, CDX1, LVRN, F2RL1, HARS2, PCDHB9, IRF1, CCNJL, SLC35A4, KIF3A, LTC4S, MCC, CWC27, LARP1, JADE2,
ZNF454, CHSY3, FAM170A, GPR151, ZNF486, FER, ARHGAP26, HBEGF, THG1L, ZNF366, S100Z, PRELID1, ADRA1B, DHX29, SPATA24, NR3C1, LOX, PHYKPL, SLC25A2, SSBP2, SNCB, AGGF1, ANKRD34B, ATOX1, PCDHA4,
KGD4, RHOBTB3, LIX1, RAB3C, SERF1A, FAT2, CRHBP, IL3, SYNPO, CNOT8, STARD4, TSSK1A, CSF2, LMAN2, EFNA5, DIAPH1, PDE8B, ZNF354C, RNF14, UBE2D2, DUSP1, SNCAIP, REEP2, ZNF735, RBM27,
GCNT4, WNT8A, CDC23, GRXCR2, LECT2, PHAX, FNDC9, RPS14, ETF1, DNAJC18, NKX2-5, DMGDH, PTTG2, TNPO1, DDX4, SGTB, MATR3, MBLAC2, MAN2A1, THOC3, CATSPER3, MARVELD2, ZFP2, RAB24, GPRIN1,
CD180, CCDC125, SMAD5, HSPA4, TNIP1, GPX8, ESM1, PELO, AP3S1, ADGRV1, KIAA1191, ZNF608, FBN2, TENM2, TCERG1, FABP6, UQCRQ, TMEM161B, FSTL4, SPINK1, TICAM2, SLC36A2, TSPAN17, PTPRF, RNF44,
NDUFA2, NREP, HNRNPA0, CCNB1, SLC36A3, LRRTM2, ENC1, BOD1, CXXC5, TRPC7, PROP1, SHISAL2B, SREK1, CHD1, PCDHGA1, GIN1, MZB1, PCDHB7, PCDHGB6, F12, POU5F2, FCHO2, ANKHD1, KCNMB1, MCCC2,
IK, ISOC1, PPARGC1B, ZCCHC10, GALNT10, PDE6A, MAP3K1, SLC22A4, CDC42SE2, RELL2, ARL10, ARHGEF37, DELE1, ARRDC3, SLIT3, PCDHB1, PCDHGA12, PCDHGA2, PJA2, FBXL17, TMEM171, TMED7, GLRX, CERT1, PCDHGC5,
EPB41L4A, GABRP, GRAMD2B, TMED7-TICAM2, GTF2H2C, PPP1R2B, ACTBL2, SKP1, ITGA2, TMEM167A, PCDHGB1, HTR4, SPRY4, ELOVL7, PGGT1B, FAM169A, RIOK2, PCBD2, PPWD1, SQSTM1, MAST4, GABRA6, MTREX, HK3, TIMD4,
SLC38A9, NIPAL4, ZFYVE16, MSX2, WDR55, TRIM36, ERCC8, TIFAB, PCDHGA8, ITK, RAPGEF6, MYOT, HMMR, ARB2A, PCDHA2, PAM, CAST, PCDHGA9, PCDHA3, APC, CDK7, CXCL14, HNRNPH1, ACOT12, RGS7BP,
SIL1, DTWD2, RASGRF2, GM2A, LYRM7, ATP10B, MRPS27, CETN3, PITX1, PCDHB12, HEXB, SLC25A48, DOK3, SV2C, OTP, PCDH1, ADAMTS19, COMMD10, FGF1, PLK2, HDAC3, RPS23, SCGB3A2, RASA1, LYSMD3,
CTNNA1, CDO1, EGR1, ZNF354A, KCTD16, PCDHB16, PCDHB14, SOWAHA, SMIM3, NEUROG1, HAVCR2, SNX2, MCTP1, NOP16, SLC22A5, HARS1, ZNF679, BDP1, SAP30L, RBM22, EMB, PDLIM7, SOX30, ATP6V0E1, RGS14,
MAT2B, RARS1, TMCO6, COX7C, ANKHD1-EIF4EBP3, DHFR, REEP5, UIMC1, RNF180, SPARC, APBB3, GLRA1, PCDH12, LHFPL2, PCDHGC4, SH3RF2, YIPF5, CPLX2, MYOZ3, GMCL2, NSG2, RGMB, BTF3, CPEB4, ARL15,
TMEM232, VCAN, NDUFS4, PCDHA13, MGAT4B, MXD3, G3BP1, MED7, SLC25A46, ERGIC1, P4HA2, GMCL1, PCDHB13, KIF20A, NEURL1B, UBTD2, ABLIM3, POU4F3, HMGXB3, CENPK, GRK6, OCLN, SNX24, SLC27A6, PCDHGA7,
HTR1A, NDUFAF2, FAM81B, GPR150, SRFBP1, RNF145, EBF1, BOD1L2, CEP120, DCP2, CD74, ZNF354B, HIGD2B, NME5, BRD8, SPATA9, SRA1, TGFBI, MTX3, TSSK1B, KIF2A, ALDH7A1, PFDN1, PROB1, NHP2,
SPOCK1, PCDHA6, CDC25C, FST, GRPEL2, ADAMTS6, PTTG1, FBXW11, CKMT2, SKIC3, CDC20B, PCDHA7, PWWP2A, TTC1, PCDHB3, NMUR2, POLK, IGIP, GRIA1, CANX, SLCO6A1, FGFR4, SEMA6A, ZSWIM6, SLU7,
MRPS30, UBLCP1, GTF2H2, PPIC, PLAC8L1, COL23A1, MACIR, PCDHA1, IL5, PCDHGB7, JMY, PCDHB10, PLPP1, MEGF10, TSLP, XTBD1, ANKRA2, HOMER1, BNIP1, MCIDAS, SLC36A1, WDR41, ARHGEF28, DND1, NDFIP1,
PCDHA10, CCDC69, KCNIP1, PCDHGB5, PCDHGA11, SGCD, PPP1R2, SPINK5, KDM3B, NDST1, SLCO4C1, SLC34A1, SPINK7, PCDHA8, NR2F1, ARAP3, ZNF879, ATG10, PCDHGB8P, RAD50, GABRA1, PCDHB5, FAM13B, PCDHGB4, PCDHB6,
PFN3, STK32A, EIF4E1B, MRNIP, ITGA1, FAM193B, PCDHB4, EDIL3, PCDHB8, IL13, TMEM174, DHFR2, SLC23A1, CSNK1A1, ANKRD55, ZNF474, HSPA9, PCDHGA4, THBS4, ANXA6, GAPT, ZCCHC9, ARSB, TNFAIP8, CLINT1,
SLC30A5, SAR1B, SLC12A2, LNPEP, SPZ1, KLHL3, RMND5B, PCDHB15, PIK3R1, N4BP3, FAM174A, NLN, ZNF506, ELL2, GFRA3, NRG2, PCDHB11, CARTPT, MEF2C, CAMK4, NUDCD2, PCDHAC2, NAIP, CCNG1, ZNF722,
SMIM15, CTXN3, ISL1, POC5, PCDHGB2, VDAC1, SEC24A, MACROH2A1, LSM11, ECSCR, ATG12, TXNDC15, STC2, CCDC112, ADRB2, HSPB3, MARCHF3, IL6ST, AP3B1, WWC1, TRAPPC13, CLK4, MOCS2, TLX3, PCDHGA3,
PRR16, DPYSL3, KIAA0825, AFF4, INSYN2B, LMNB1, PCDHGA5, FCHSD1, LEAP2, ERAP1, PRELID2, CCNH, CREBRF, AFAP1L1, MIER3, FEM1C, NSA2, SLC4A9, PCSK1, UBE2B, PCDHGA6, PRDM6, HMGCR, PARP8, PCDHB2,
ACSL6, CMYA5, TBCA, SPINK13, F2RL2, GABRB2, SLC6A7, HAPLN1, FAXDC2, KCNN2, GDF9, FTMT, CBY3, SLF1, XRCC4, PANK3, PCDHA11, GTF2H2C_2, STK10, IL12B, ZMAT2, IQGAP2, ANKRD31, SNX18
